# PMC5997284-NIHMS973253-supplement-4.xlsx-Sheet1-Overlap Of BrCIN100 And MYB2L E2F1 And FoxM1 ChIP Seq Datasets E2F1

Organism: Homo sapiens
Source: Enrichr library Rummagene transcription factors
Set type: gene sets mined from supplementary tables of open-access papers
Resource: https://rummagene.com/

Genes (40):
- ATAD2 (ATPase family AAA domain containing 2)
- AURKB (aurora kinase B)
- BIRC5 (baculoviral IAP repeat containing 5)
- CCNA2 (cyclin A2)
- CCNB2 (cyclin B2)
- CDK1 (cyclin dependent kinase 1)
- CENPA (centromere protein A)
- CENPE (centromere protein E)
- DEPDC1 (DEP domain containing 1)
- DIAPH3 (diaphanous related formin 3)
- DONSON (DNA replication fork stabilization factor DONSON)
- E2F1 (E2F transcription factor 1)
- ESPL1 (extra spindle pole bodies like 1, separase)
- FOXM1 (forkhead box M1)
- HASPIN (histone H3 associated protein kinase)
- HJURP (Holliday junction recognition protein)
- KIF14 (kinesin family member 14)
- KIF20A (kinesin family member 20A)
- KIF2C (kinesin family member 2C)
- KIF4A (kinesin family member 4A)
- KIF4B (kinesin family member 4B)
- MTBP (MDM2 binding protein)
- NEK2 (NIMA related kinase 2)
- NUF2 (NUF2 component of NDC80 kinetochore complex)
- ORC6 (origin recognition complex subunit 6)
- PIMREG (PICALM interacting mitotic regulator)
- PLK1 (polo like kinase 1)
- POLQ (DNA polymerase theta)
- PRC1 (protein regulator of cytokinesis 1)
- PTTG1 (PTTG1 regulator of sister chromatid separation, securin)
- PTTG2 (pituitary tumor-transforming 2)
- PTTG3P (pituitary tumor-transforming 3, pseudogene)
- RACGAP1 (Rac GTPase activating protein 1)
- SKA1 (spindle and kinetochore associated complex subunit 1)
- SPC25 (SPC25 component of NDC80 kinetochore complex)
- STMN1 (stathmin 1)
- TPI1 (triosephosphate isomerase 1)
- TPX2 (TPX2 microtubule nucleation factor)
- UBE2C (ubiquitin conjugating enzyme E2 C)
- UBE2S (ubiquitin conjugating enzyme E2 S)

Study: PMC5997284
